Organism: Mus musculus
Source: SMPDB, Enrichment Map gene sets
Note: members projected from human orthologs

Genes (3):
- Cacna1c (calcium channel, voltage-dependent, L type, alpha 1C subunit)
- Cacna2d2 (calcium channel, voltage-dependent, alpha 2/delta subunit 2)
- Cacnb1 (calcium channel, voltage-dependent, beta 1 subunit)

Pathway: Felodipine Metabolism Pathway
Identifier: SMP0000619
